Organism: Rattus norvegicus
Source: Rat Genome Database disease ontology annotations
Evidence codes: ISO sequence orthology

Genes annotated directly (4):
- Grwd1 (glutamate-rich WD repeat containing 1): ISO from ClinVar PMID:25741868
- Mon1a (MON1 vesicular trafficking associated A): ISO from ClinVar PMID:25741868
- Mlkl (mixed lineage kinase domain like pseudokinase): ISO from ClinVar PMID:25741868
- Myo1a (myosin IA): ISO from ClinVar PMID:25741868

Further genes annotated to more specific terms (11):
Neurog3, Unc45a, Dgat1, Spint2, Gucy2c, Slc26a3, Stx3, Epcam, Cdc42, Myo5b, Slc9a3

Disease: congenital diarrhea
A diarrhea that is characterized by frequent loose or liquid bowel movements where the disease is present from birth.
Identifier: DOID:0060774
Parent terms: is a physical disorder; is a diarrhea
Child terms with annotated genes: congenital secretory chloride diarrhea 1 (1); microvillus inclusion disease (3); congenital diarrhea 5 with tufting enteropathy (2); congenital secretory sodium diarrhea 8 (1); congenital diarrhea 7 with exudative enteropathy (1); congenital malabsorptive diarrhea 4 (1); congenital diarrhea 6 (1); congenital secretory sodium diarrhea 3 (1); Osteootohepatoenteric Syndrome (1); Microvillus Inclusion Disease 2 (1); congenital diarrhea 15 (1); congenital diarrhea 14 (1)
